Organism: Dictyostelium discoideum
Source: Gene Ontology annotations
Aspect: molecular function
Evidence codes: IDA direct assay

Genes annotated directly (2):
- mlcE (essential myosin light chain): enables, IDA PMID:4278009
- mlcR (Regulatory myosin light chain): enables, IDA PMID:4278009

GO term: cytoskeletal motor activator activity
Binds to and increases the activity of a motor protein.
Identifier: GO:0140660
Parent terms: is a cytoskeletal motor regulator activity; is a molecular function activator activity
